Organism: Homo sapiens
Source: Enrichr library Orphanet Augmented 2021
Set type: genes associated with a disease
Resource: http://www.orphadata.org/

Genes (101):
TPX2, TLCD1, PAICS, CPSF3, GART, KCTD3, PHB1, HSPA9, DTL, KIF20A, TARS1, SPAG5, TTK, DSCC1, CTPS1, EXO1, GCSH, NME1, ZNF887P, PDIA4, XRCC5, PDIA6, HMMR, RARS1, MTCH2,
CENPN, BAIAP2L1, SLC25A13, AHCY, TMEM97, BUB1B, CENPW, TIMELESS, PBK, CDK1, CCT2, MTFR1, CDC25A, TBCE, TOP2A, LRRC42, KIF4A, FZD5, PUS7, JADE3, CCNB1, GGH, SMS, HSP90B1, NPM1,
CYP51A1, CCT3, MELK, AIFM1, IARS2, ACTL6A, CKS1B, ZWINT, CBX2, CCT6A, HMGB3, DEPDC1B, CCNA2, PIR, MRPL13, FH, CCNB2, KPNA2, SQLE, GMNN, MTHFD1, ECT2, CSE1L, HSPE1, RAD51AP1,
CDCA2, DARS2, IDH1, CDC25C, CKS2, JPT2, GAS2L3, VDAC1, ALG8, DNMT3B, HSPD1, PCNA, PSMG1, DEPDC1, CDC20, SLC19A2, NSDHL, PRDX4, CCT5, CDK4, EIF4A1, AURKA, CDC6, CCT4, NDC1,
RFC3

Gene set: Neonatal intrahepatic cholestasis due to citrin deficiency ORPHA:247598
